Organism: Homo sapiens
Source: Enrichr library Rare Diseases AutoRIF Gene Lists
Set type: genes associated with a disease
Resource: https://amp.pharm.mssm.edu/geneshot/

Genes (125):
AFP, ALDH7A1, ARX, ASAH1, ATN1, ATXN1, ATXN3, BAD, BCR, BRD2, C2, C3, C6, CA1, CA2, CA3, CACNA1A, CACNA1G, CACNA1H, CACNB4, CAD, CASP3, CBLIF, CBS, CDKL5,
CERS1, CHD2, CHRNA4, CHRNA7, CLC, CLCN2, CLN3, CLN6, COIL, CRH, CSTB, CYP2C19, CYP3A4, DPT, DSP, EFHC1, EPM2A, EPM2AIP1, ERG, FOS, GABRA1, GABRB2, GABRB3, GABRD, GABRG2,
GABRR2, GAL, GAN, GFAP, GLRA1, GOSR2, GPI, GPR55, GRM4, HCN1, HLA-B, HLA-DRB1, HP, HSPB1, HTT, KCNA1, KCNC1, KCNQ2, KCNQ3, KCNT1, KCTD7, KY, LARS1, LGI1, MAK,
MAL, MARCO, ME2, MECP2, MSN, MTOR, NAV1, NHLRC1, NNAT, NPL, NUCLEOLIN, PAX6, PCDH19, PFKL, PNPO, POLE, POLG, POMC, PPP1R3C, PRICKLE1, PRKN, RHO, RIOX2, SCARB2, SCN1A,
SCN1B, SCN2A, SCN2B, SCN3A, SCN8A, SCN9A, SCNN1A, SLC25A22, SLC2A1, SLC6A1, SMS, SRI, SST, STS, STXBP1, SYNGAP1, TBC1D24, TG, TLE5, TRH, TRIO, TSC2, TTPA, UBE3A, UCN

Gene set: Dravet syndrome
